Organism: Arabidopsis thaliana
Source: Gene Ontology annotations
Aspect: biological process
Evidence codes: TAS traceable author statement

Genes annotated directly (1):
- LOX1 (lipoxygenase 1): acts upstream of or within, TAS PMID:7506426

GO term: membrane disassembly
The controlled breakdown of any cell membrane in the context of a normal process such as autophagy.
Identifier: GO:0030397
Synonyms: membrane breakdown; membrane catabolism; membrane degradation
Parent terms: is a cellular component disassembly; is a membrane organization
